GO term: succinyl-CoA biosynthetic process
Species: Homo sapiens
Database: Gene Ontology annotations
Description: The chemical reactions and pathways resulting in the formation of succinyl-CoA.
Identifier: GO:1901290
Synonyms: succinyl-CoA anabolism; succinyl-CoA biosynthesis; succinyl-CoA formation; succinyl-CoA synthesis
Parent terms: is a succinyl-CoA metabolic process; is a acyl-CoA biosynthetic process
Child terms with annotated genes: 2-oxoglutarate decarboxylation to succinyl-CoA (3)
Aspect: biological process
Evidence codes: IDA direct assay; IEA electronic annotation

Genes annotated directly (3):
- MCEE (methylmalonyl-CoA epimerase): involved in, IDA PMID:11481338
- MMUT (methylmalonyl-CoA mutase): involved in, IDA PMID:1978672; IEA
- PCCA (propionyl-CoA carboxylase subunit alpha): involved in, IDA PMID:8434582

Further genes annotated to more specific terms (3):
- DLD (dihydrolipoamide dehydrogenase)
- DLST (dihydrolipoamide S-succinyltransferase)
- OGDH (oxoglutarate dehydrogenase)
